# PMC5918774-13287 2018 864 MOESM2 ESM.xls-sheet-AF MSC AND fMSC AND UM51 MSC

Organism: Homo sapiens
Source: Enrichr library Rummagene transcription factors
Set type: gene sets mined from supplementary tables of open-access papers
Resource: https://rummagene.com/

Genes (108):
ACE ACOX2 AIPL1 AK9 AQP2 AQP5 ATP1A3 ATP6V1G2 BEST2 BEX1 BEX2 BGLAP CCL25 CDH11 CDHR5 CEP83 CHSY3 COL14A1 COXFA4L2 CRYBB1 CRYBB3 CXCL12 DDR2 DIPK1C DRC9
F2RL3 FAM135B FAM171A2 FANCC FAT4 FGF17 FGF22 FOXL1 GALNT16 GAS1 GATA6 GPR151 HES5 HRH3 HVCN1 ICAM5 INTU ITGA11 ITGA4 JAM2 KCNT2 KDR KIF19 KLK4 LOXL3
LRRC24 LTBP1 LY9 MAGI2 MEF2C MGARP MICU3 MST1R MVB12B NAF1 NAP1L3 NEU2 NKX2-5 PCDHGB2 PDE5A PDGFRB PDLIM3 PIP4P2 PODXL2 POLN PPP2R3C PREX1 PROZ PTCH1 PTN
RAB9B RASL10B RCN3 RFLNA RIMBP3 RIMBP3B RIMBP3C RNF150 RORA SAMD14 SEC14L5 SEC16B SLC13A5 SLC16A8 SPACDR SPOUT1 SPTB SULF1 SVEP1 SYNM TENM3 THAP2 TMEM204 TMEM35A TNFRSF1B
TRIM58 TSHZ3 TTYH1 UPK3A USP35 VASH1 WFDC3 ZSWIM1

Study: PMC5918774
